ZCCHC9 (Homo sapiens): relations recorded in MSigDB transcription factor motif sets

ZCCHC9 has its expression controlled by E4F1; ELK1; FOXN1; GABPA; GABPB2; PAX4.